Organism: Candida dubliniensis CD36
Source: Gene Ontology annotations
Aspect: biological process
Evidence codes: IEA electronic annotation

Genes annotated directly (1):
- RNR22 (Rnr22p): acts upstream of or within, IEA

GO term: deoxyribonucleotide biosynthetic process
The chemical reactions and pathways resulting in the formation of a deoxyribonucleotide, a compound consisting of deoxyribonucleoside (a base linked to a deoxyribose sugar) esterified with a phosphate group at either the 3' or 5'-hydroxyl group of the sugar.
Identifier: GO:0009263
Synonyms: deoxyribonucleotide anabolism; deoxyribonucleotide biosynthesis; deoxyribonucleotide formation; deoxyribonucleotide synthesis
Parent terms: is a biosynthetic process; is a deoxyribonucleotide metabolic process
